# Dppa2

Organism: Mus musculus
Source: miEAA, TransmiR Transcription factors precursor

microRNAs (37):
mmu-mir-1197, mmu-mir-1291, mmu-mir-1843a, mmu-mir-190a, mmu-mir-1968, mmu-mir-1981, mmu-mir-208a, mmu-mir-208b, mmu-mir-218-2, mmu-mir-299a, mmu-mir-32, mmu-mir-323, mmu-mir-329, mmu-mir-3471-1, mmu-mir-3473a, mmu-mir-379, mmu-mir-380, mmu-mir-411, mmu-mir-6236, mmu-mir-6374, mmu-mir-6377, mmu-mir-6392, mmu-mir-687, mmu-mir-692-1, mmu-mir-692-3,
mmu-mir-6977, mmu-mir-7013, mmu-mir-7019, mmu-mir-7077, mmu-mir-7078, mmu-mir-7237, mmu-mir-744, mmu-mir-758, mmu-mir-7663, mmu-mir-8091, mmu-mir-8106, mmu-mir-8117
